Organism: Homo sapiens
Source: DISEASES (Jensen lab), experiments channel; confidence from 1 to 5

Genes annotated directly: confidence 1, TIGA (46):
RAET1L, IKZF4, PPP1R14B, RPS6KA4, CCNI2, PA2G4, SEPTIN8, BBS12, ESRRA, VEGFB, PYM1, IL4, ZC3H10, SMARCC2, BUB1, RAB5B, KIF3A, ERBB3, PRDX5, IL21, CATSPERZ, KCNK4, DGKA, ACOXL, RAD50,
IL2, MYL6B, RPS26, TRMT112, ESYT1, PLCB3, ULBP3, RPL41, ULBP2, PMEL, EMSY, GPR137, BAD, FKBP2, ULBP1, MYL6, CDK2, SUOX, CCDC88B, IL13, LRRC32

Genes annotated directly: confidence 2, TIGA (9):
CTLA4, HLA-DQA1, HLA-DQA2, HLA-DQB2, ICOS, IL15RA, IL2RA, PFKFB3, RBM17

Term: alopecia areata
An autoimmune disease resulting in the loss of hair on the scalp and elsewhere on the body initially causing bald spots.
Identifier: DOID:986
Synonyms: alopecia circumscripta; circumscribed alopecia
Parent terms: is a autoimmune disease of skin and connective tissue; is a alopecia
